# Bone Marrow Neoplasms

Organism: Homo sapiens
Source: Harmonizome dataset CTD Gene-Disease Associations
Set type: disease
Association: gene-disease associations by manual literature curation
Measurement: association by literature curation

Genes (68):
CSF3, ABCB1, TAP1, FAS, ABCG2, RUNX3, CASP8, GPX3, ERBB2, TNFSF9, SOD2, TNFRSF10B, PARP1, RBM17, STAT1, MCL1, BUB3, MAGEA6, MYC, BCL2L1, TP53, ABCC1, CASP2, BBC3, BCL2,
CDKN1B, TFAP2A, VEGFA, JUN, EDNRB, BRCA1, IL1B, VCAM1, BAK1, GSTM1, MUCL1, F3, EGR1, IL6, TUBA4A, IGFBP7, AKT1, PROCR, CDKN1A, S100P, AXL, BIRC3, IL4, ATP7A, FHL1,
TAFA5, GDF15, H2AX, TYMP, PRC1, SFN, LMNB1, MDM2, NR1I2, CD55, HSPA2, FAM171A1, LTF, CCNA2, SPATA18, CASP3, NQO1, PDE4B

Link: http://ctdbase.org/detail.go?type=disease&acc=MESH:D019046
